negative regulation of epithelial cell migration (GO:0010633)
Mus musculus, miEAA, GO Annotations indirect mature

microRNAs (69):
mmu-miR-876-5p mmu-miR-665-3p mmu-miR-425-5p mmu-miR-574-3p mmu-miR-7a-1-3p mmu-miR-511-3p mmu-miR-1198-5p mmu-miR-3074-1-3p mmu-miR-3069-3p mmu-miR-450a-5p mmu-miR-10b-5p mmu-miR-1199-5p mmu-miR-129-5p mmu-miR-370-3p mmu-miR-15a-5p mmu-miR-758-3p mmu-let-7b-5p mmu-miR-10a-5p mmu-miR-466d-3p mmu-miR-297a-5p mmu-miR-26a-5p mmu-miR-181a-5p mmu-miR-149-5p mmu-miR-324-3p mmu-miR-466e-5p
mmu-miR-466p-5p mmu-miR-5101 mmu-miR-669f-3p mmu-miR-369-3p mmu-miR-3089-5p mmu-miR-3068-5p mmu-miR-291a-5p mmu-miR-21a-5p mmu-miR-3095-3p mmu-miR-467g mmu-miR-17-5p mmu-miR-495-3p mmu-miR-339-5p mmu-miR-669m-3p mmu-miR-1192 mmu-miR-490-3p mmu-miR-466a-5p mmu-miR-1195 mmu-miR-290a-5p mmu-miR-5114 mmu-miR-340-5p mmu-miR-292a-5p mmu-miR-5135 mmu-miR-1187 mmu-miR-362-5p
mmu-miR-291b-5p mmu-miR-9-5p mmu-miR-694 mmu-miR-466n-3p mmu-miR-466e-3p mmu-miR-669b-5p mmu-miR-30e-5p mmu-miR-378a-3p mmu-miR-297b-3p mmu-miR-7a-2-3p mmu-miR-1896 mmu-miR-105 mmu-miR-466a-3p mmu-miR-301b-3p mmu-miR-875-3p mmu-miR-124-3p mmu-miR-706 mmu-miR-3082-5p mmu-miR-374b-5p
